histone deacetylase activity
Homo sapiens, miEAA, miRPathDB GO Molecular function mature

microRNAs (12):
- hsa-miR-22-3p
- hsa-miR-149-5p
- hsa-miR-140-5p
- hsa-miR-145-5p
- hsa-miR-126-3p
- hsa-miR-449a
- hsa-miR-125a-5p
- hsa-miR-675-5p
- hsa-miR-30c-5p
- hsa-miR-155-3p
- hsa-miR-34a-5p
- hsa-miR-374b-3p
